Organism: Danio rerio
Source: Alliance of Genome Resources curated wild-type expression
Aspect: zebrafish anatomy

Genes expressed here (11):
- inha (inhibin subunit alpha): (Adult, RNA in situ) PMID:28645700; (Adult, RNA in situ) PMID:34932120
- dmrt1 (doublesex and mab-3 related transcription factor 1): (Adult, RT-PCR) PMID:31669651
- hemgn (hemogen): (Adult, RNA in situ) PMID:30097520
- amh (anti-Mullerian hormone): (Adult, immunohistochemistry) PMID:21750047; (Adult, RNA in situ) PMID:28645700; 7 more
- gper1 (G protein-coupled estrogen receptor 1): (Adult, RNA in situ) PMID:19228597
- sox9a (SRY-box transcription factor 9a): (Adult, RT-PCR) PMID:31669651
- igf3 (insulin-like growth factor 3): (Adult, RT-PCR) PMID:31669651; (Adult, immunohistochemistry) PMID:28645700
- ar (androgen receptor): (Adult, RNA in situ) PMID:18469035
- gsdf: (Adult, RT-PCR) PMID:31669651; (Adult, RNA in situ) PMID:23360837; 2 more
- vip (vasoactive intestinal peptide): (Adult, immunohistochemistry) PMID:38984720
- krt18a.1 (keratin 18a, tandem duplicate 1): (Adult, RNA in situ) PMID:35360857

Structure: Sertoli cell
A supporting cell projecting inward from the basement membrane of seminiferous tubules. They surround and nourish the developing male germ cells and secrete androgen binding protein. Their tight junctions with the spermatogonia and spermatocytes provide a blood-testis barrier.
Identifier: ZFA:0009133
Synonyms: Sertoli cells
Parent terms: is a anatomical entity; is a barrier cell; part of spermatogenic cyst
